Organism: Bos taurus
Source: Gene Ontology annotations
Aspect: molecular function
Evidence codes: IBA biological aspect of ancestor; IEA electronic annotation; ISS sequence or structural similarity

Genes annotated directly (1):
- GNPAT: enables, IEA; IBA; ISS

GO term: glycerone-phosphate O-acyltransferase activity
Catalysis of the reaction: acyl-CoA + glycerone phosphate = 1-acylglycerone 3-phosphate + CoA.
Identifier: GO:0016287
Parent terms: is a O-acetyltransferase activity
